# Liver_Iizuka03_12genes

Organism: Homo sapiens
Source: GeneSigDB
Tissue: Liver
Study organism: Human
Platform: affy_HuGeneFL
Source paper: PMID 12648972, Panel31

Panel 3. Scoring system  consisting of 12 genes to predict early intrahepatic recurrence T(x)=0ú053862x1 + 0ú038848x2 + 0ú030176x3 + 0ú001824x4 + 0ú096997x5 + 0ú017259x6 + 0ú015908x7 + 0ú103081x8?0ú093746x9 + 0ú024031x10?0ú005417x11?0ú119177x12?11ú046007

Genes (12):
SEMA3F, VIM, PDGFRA, MEF2C, DDX17, HLA-DRA, REL, TNFAIP3, LAPTM5, CCND2, TRIM22, SGK1
